lipopolysaccharide immune receptor activity
Gallus gallus, Gene Ontology annotations

Combining with a lipopolysaccharide and transmitting the signal across the cell membrane to initiate an innate immune response. Lipopolysaccharides (LPS) are major components of the outer membrane of Gram-negative bacteria, making them prime targets for recognition by the immune system.

Identifier: GO:0001875
Synonyms: LPS receptor activity
Parent terms: is a pattern recognition receptor activity
Aspect: molecular function
Evidence codes: IBA biological aspect of ancestor; IEA electronic annotation

Genes annotated directly (4):
- LY96 (lymphocyte antigen 96): enables, IBA; IEA
- TLR4 (toll like receptor 4): enables, IBA; IEA
- PTAFR (platelet activating factor receptor): enables, IEA
- SCARB1 (scavenger receptor class B member 1): enables, IEA
